Set: organic hydroxy compound biosynthetic process
Species: Homo sapiens
Database: Harmonizome dataset GO Biological Process Annotations 2023
Description: The chemical reactions and pathways resulting in the formation of organic hydroxy compound. (Gene Ontology, GO_1901617)
Link: http://amigo.geneontology.org/amigo/term/GO_1901617
Set type: biological process
Association: gene-biological process associations from curated gene annotations
Measurement: association by literature curation

Genes (43):
- PARK7 (Parkinsonism associated deglycase)
- BAAT (bile acid-CoA:amino acid N-acyltransferase)
- CYP39A1 (cytochrome P450 family 39 subfamily A member 1)
- HSD17B10 (hydroxysteroid 17-beta dehydrogenase 10)
- OSBPL3 (oxysterol binding protein like 3)
- OSBPL7 (oxysterol binding protein like 7)
- OSBPL9 (oxysterol binding protein like 9)
- ALOX15 (arachidonate 15-lipoxygenase)
- ABCB11 (ATP binding cassette subfamily B member 11)
- OSBPL1A (oxysterol binding protein like 1A)
- CYP7A1 (cytochrome P450 family 7 subfamily A member 1)
- SLC27A5 (solute carrier family 27 member 5)
- PER2 (period circadian regulator 2)
- CYP46A1 (cytochrome P450 family 46 subfamily A member 1)
- HSD17B1 (hydroxysteroid 17-beta dehydrogenase 1)
- CYP27A1 (cytochrome P450 family 27 subfamily A member 1)
- OSBPL2 (oxysterol binding protein like 2)
- ALOX12 (arachidonate 12-lipoxygenase, 12S type)
- AKR1C4 (aldo-keto reductase family 1 member C4)
- CYP8B1 (cytochrome P450 family 8 subfamily B member 1)
- SCP2 (sterol carrier protein 2)
- AKR1C3 (aldo-keto reductase family 1 member C3)
- FAXDC2 (fatty acid hydroxylase domain containing 2)
- PSAT1 (phosphoserine aminotransferase 1)
- ALOX15B (arachidonate 15-lipoxygenase type B)
- CH25H (cholesterol 25-hydroxylase)
- HSD3B7 (hydroxy-delta-5-steroid dehydrogenase, 3 beta- and steroid delta-isomerase 7)
- AKR1D1 (aldo-keto reductase family 1 member D1)
- ABCD3 (ATP binding cassette subfamily D member 3)
- PNPO (pyridoxamine 5'-phosphate oxidase)
- PMVK (phosphomevalonate kinase)
- ACOT8 (acyl-CoA thioesterase 8)
- OSBP (oxysterol binding protein)
- SRD5A2 (steroid 5 alpha-reductase 2)
- SLC27A2 (solute carrier family 27 member 2)
- AMACR (alpha-methylacyl-CoA racemase)
- OSBPL6 (oxysterol binding protein like 6)
- MSMO1 (methylsterol monooxygenase 1)
- PRKAG2 (protein kinase AMP-activated non-catalytic subunit gamma 2)
- HMGCR (3-hydroxy-3-methylglutaryl-CoA reductase)
- CYP7B1 (cytochrome P450 family 7 subfamily B member 1)
- ACOX2 (acyl-CoA oxidase 2)
- SQLE (squalene epoxidase)
